Disease: Sandestig-Stefanova syndrome
Species: Rattus norvegicus
Database: Rat Genome Database disease ontology annotations
Description: A syndrome that is characterized by microcephaly, trigonocephaly, congenital cataracts, microphthalmia, facial findings, camptodactyly, periventricular white matter loss, thin corpus callosum, delayed myelination, and poor prognosis and that has material basis in homozygous mutation in the NUP188 gene on chromosome 9q34.
Identifier: DOID:0081272
Synonyms: SANDSTEF
Parent terms: is a autosomal recessive disease; is a syndrome; is a Congenital, Hereditary, and Neonatal Diseases and Abnormalities
Evidence codes: ISO sequence orthology

Genes annotated directly (1):
- Nup188 (nucleoporin 188): ISO from OMIM; ISO from ClinVar PMID:25741868
